Organism: Homo sapiens
Source: Probes & Drugs

Targets (25):
- ACHE (acetylcholinesterase (Yt blood group)): biochemical pActivity 5.74
- ADORA3 (adenosine A3 receptor): biochemical pActivity 4.99
- ADRA2A (adrenoceptor alpha 2A): biochemical pActivity 5.14
- CHRM2 (cholinergic receptor muscarinic 2): biochemical pActivity 5.58
- DRD1 (dopamine receptor D1): biochemical pActivity 4.97
- DRD3 (dopamine receptor D3): biochemical pActivity 4.64
- F2 (coagulation factor II, thrombin): other; biochemical pActivity 5.01
- HRH3 (histamine receptor H3): biochemical pActivity 4.79
- HTR1A (5-hydroxytryptamine receptor 1A): biochemical pActivity 4.76
- HTT (huntingtin): biochemical pActivity 4.9
- KCNH2 (potassium voltage-gated channel subfamily H member 2): biochemical pActivity 5.3
- KDR (kinase insert domain receptor): biochemical pActivity 4.59
- KMT2A (lysine methyltransferase 2A): biochemical pActivity 4.35
- LFRR: binding agent
- LMNA (lamin A/C): biochemical pActivity 4.9
- MAOA (monoamine oxidase A): biochemical pActivity 6.1
- MEN1 (menin 1): biochemical pActivity 6.45
- OPRM1 (opioid receptor mu 1): biochemical pActivity 5.44
- PTGS1 (prostaglandin-endoperoxide synthase 1): biochemical pActivity 4.96
- QACR: binding agent
- REP: biochemical pActivity 6.08
- RORC (RAR related orphan receptor C): biochemical pActivity 4.8
- SLC6A2 (solute carrier family 6 member 2): biochemical pActivity 5.57
- SLC6A3 (solute carrier family 6 member 3): biochemical pActivity 5.29
- SLC6A4 (solute carrier family 6 member 4): biochemical pActivity 4.58

Compound: PROFLAVINE
